Organism: Homo sapiens
Source: Enrichr library DisGeNET
Set type: genes associated with a disease
Resource: https://www.disgenet.org

Genes (12):
- FUZ (fuzzy planar cell polarity protein)
- GDF11 (growth differentiation factor 11)
- GDF6 (growth differentiation factor 6)
- HPGD (15-hydroxyprostaglandin dehydrogenase)
- MNX1 (motor neuron and pancreas homeobox 1)
- MNX1-AS2 (MNX1 antisense RNA 2)
- PAM16 (presequence translocase associated motor 16)
- PCSK5 (proprotein convertase subtilisin/kexin type 5)
- SHH (sonic hedgehog signaling molecule)
- VANGL1 (VANGL planar cell polarity protein 1)
- VANGL2 (VANGL planar cell polarity protein 2)
- ZIC3 (Zic family zinc finger 3)

Set: Currarino triad
